Gene list: LINC02005
Species: Homo sapiens
Database: Enrichr library lncHUB lncRNA Co-Expression
Set type: genes whose expression correlates most with the named gene across public RNA-seq samples
Resource: https://amp.pharm.mssm.edu/lnchub/

Genes (100):
GNA15 CTNNBIP1 SPINK8 ALDH1A3 FAM3B OR52I1 PLA2G4E TRPV6 ABCC4 MPHOSPH6 MAP10 TRPM8 SIM2 AACS STEAP1 ZNRF3 ACTBL2 ZNF518B TGM1 CSTB KRTAP21-3 ZNF613 KRT16 CLCA2 SLC22A23
H2AJ TMEM154 KRT14 IL36RN KRT6A SACK1G ATP1A4 PDZRN3 SORD CAMKK2 MBOAT2 SPRR1A TMEM40 UGT2B28 RD3L KRT6B ARHGEF37 PLPP6 SERHL2 SULT2B1 NECTIN1 TRPM4 STYK1 SIPA1L2 GJB2
SPRR1B SERPINB5 SMIM21 IL1RN CHRNA2 IL36G DHRS7 TMPRSS11F SPRR2A ALDH3B2 POTEB3 SMS POTEB2 SPRR2E NUDT10 LAD1 EPGN KRTAP3-3 POTEB IVL KRT6C PSMD11 PAK1IP1 TRIM29 PGM2
HACD2 ALOX15B ELL2 PABPC1L2B OR52I2 ZC3H12A SLC10A6 NIPAL4 GJB6 TUT7 SLCO1B7 RYBP CERS3 KRT3 GJB5 SPRR2D PKP3 PGLYRP3 C6orf132 BHLHA15 SRD5A1 PABPC1L2A PLIN3 IL1A MON1B
